# MDA-MB-436

Organism: Homo sapiens
Source: Harmonizome dataset Sanger Dependency Map Cancer Cell Line Proteomics
Set type: cell line
Association: gene-cell line associations by differential expression of genes across cell lines
Measurement: protein expression by mass spectrometry

cell line derived from Breast Carcinoma Metastasis (Cell Model Passports, SIDM00629)

Higher abundance (100):
- HYPK (huntingtin interacting protein K)
- IPO7 (importin 7)
- ECHDC1 (ethylmalonyl-CoA decarboxylase 1)
- IL18R1 (interleukin 18 receptor 1)
- TRUB1 (TruB pseudouridine synthase family member 1)
- UROD (uroporphyrinogen decarboxylase)
- ARK2N (arkadia (RNF111) N-terminal like PKA signaling regulator 2N)
- MLF2 (myeloid leukemia factor 2)
- MAGEA4 (MAGE family member A4)
- BRIX1 (biogenesis of ribosomes BRX1)
- TUBGCP2 (tubulin gamma complex component 2)
- PUF60 (poly(U) binding splicing factor 60)
- CCDC81 (coiled-coil domain containing 81)
- TPM3 (tropomyosin 3)
- SOD2 (superoxide dismutase 2)
- RBP1 (retinol binding protein 1)
- OPLAH (5-oxoprolinase, ATP-hydrolysing)
- EIF2S2 (eukaryotic translation initiation factor 2 subunit beta)
- TARS2 (threonyl-tRNA synthetase 2, mitochondrial)
- GDI1 (GDP dissociation inhibitor 1)
- EAF1 (ELL associated factor 1)
- SQSTM1 (sequestosome 1)
- NAA15 (N-alpha-acetyltransferase 15, NatA auxiliary subunit)
- PABPC4 (poly(A) binding protein cytoplasmic 4)
- PQBP1 (polyglutamine binding protein 1)
- EML3 (EMAP like 3)
- IAH1 (isoamyl acetate hydrolyzing esterase 1 (putative))
- PGM3 (phosphoglucomutase 3)
- NAA50 (N-alpha-acetyltransferase 50, NatE catalytic subunit)
- RBM8A (RNA binding motif protein 8A)
- PAPSS1 (3'-phosphoadenosine 5'-phosphosulfate synthase 1)
- EEIG2 (EEIG family member 2)
- NAA10 (N-alpha-acetyltransferase 10, NatA catalytic subunit)
- MZT2B (mitotic spindle organizing protein 2B)
- FOXK1 (forkhead box K1)
- SHQ1 (SHQ1, H/ACA ribonucleoprotein assembly factor)
- STK10 (serine/threonine kinase 10)
- RAB13 (RAB13, member RAS oncogene family)
- RAC1 (Rac family small GTPase 1)
- TRMT1 (tRNA methyltransferase 1)
- WAC (WW domain containing adaptor with coiled-coil)
- HGH1 (HGH1 cochaperone)
- PELO (pelota mRNA surveillance and ribosome rescue factor)
- ANXA7 (annexin A7)
- NECAB2 (N-terminal EF-hand calcium binding protein 2)
- MAP7D1 (MAP7 domain containing 1)
- WDR54 (WD repeat domain 54)
- URB2 (URB2 ribosome biogenesis homolog)
- RNY3P2 (RNY3 pseudogene 2)
- DNM1L (dynamin 1L)
- GOLPH3 (golgi phosphoprotein 3)
- PABPC3 (poly(A) binding protein cytoplasmic 3)
- H2AC3P (H2A clustered histone 3, pseudogene)
- TFG (trafficking from ER to golgi regulator)
- TSLIG2 (tRNA splicing ligase complex subunit 2)
- UQCRH (ubiquinol-cytochrome c reductase hinge protein)
- GNL3L (G protein nucleolar 3 like)
- PHPT1 (phosphohistidine phosphatase 1)
- TXNDC9 (thioredoxin domain containing 9)
- TPP2 (tripeptidyl peptidase 2)
- EIF5B (eukaryotic translation initiation factor 5B)
- YIPF1 (Yip1 domain family member 1)
- TCERG1 (transcription elongation regulator 1)
- FAM50A (family with sequence similarity 50 member A)
- HESX1 (HESX homeobox 1)
- PPP1R14B (protein phosphatase 1 regulatory inhibitor subunit 14B)
- SETD7 (SET domain containing 7, histone lysine methyltransferase)
- STIP1 (stress induced phosphoprotein 1)
- CACNA1B (calcium voltage-gated channel subunit alpha1 B)
- AKR1B1 (aldo-keto reductase family 1 member B)
- SF3B4 (splicing factor 3b subunit 4)
- TYMP (thymidine phosphorylase)
- NAMPT (nicotinamide phosphoribosyltransferase)
- RAB28P1 (RAB28, member RAS oncogene family pseudogene 1)
- NSUN2 (NOP2/Sun RNA methyltransferase 2)
- WBP11 (WW domain binding protein 11)
- TTC9C (tetratricopeptide repeat domain 9C)
- FRG1 (FSHD region gene 1)
- MKRN2 (makorin ring finger protein 2)
- TRMT2B (tRNA methyltransferase 2B)
- YWHAQ (tyrosine 3-monooxygenase/tryptophan 5-monooxygenase activation protein theta)
- SF3B2 (splicing factor 3b subunit 2)
- GLRX3 (glutaredoxin 3)
- CENPB (centromere protein B)
- EIF2S3 (eukaryotic translation initiation factor 2 subunit gamma)
- EPS15L1 (epidermal growth factor receptor pathway substrate 15 like 1)
- EBNA1BP2 (EBNA1 binding protein 2)
- YBX3 (Y-box binding protein 3)
- PRPF3 (pre-mRNA processing factor 3)
- EEF1D (eukaryotic translation elongation factor 1 delta)
- PDCL3 (phosducin like 3)
- SYDE1 (synapse defective Rho GTPase activating protein 1)
- UCHL5 (ubiquitin C-terminal hydrolase L5)
- C11orf98 (chromosome 11 open reading frame 98)
- ZNF593 (zinc finger protein 593)
- RNY3P9 (RNY3 pseudogene 9)
- YJU2 (YJU2 splicing factor homolog)
- EIF2S1 (eukaryotic translation initiation factor 2 subunit alpha)
- PCIF1 (phosphorylated CTD interacting factor 1)
- DHPS (deoxyhypusine synthase)

Lower abundance (99):
ATXN3, NPR2, ATXN7L3B, PHF10, TCAF1, FAM186A, HMG20A, IBA57, INTS2, EP400, ZEB2, NFKBIB, CCNT1, BCL3, UBE4A, STT3B, AP1AR, TNS4, EEF2K, PPIP5K2, SDF2, LONP2, COX8A, VPS52, NSUN5,
GPR179, DEF6, YTHDC1, FBXO11, LOC105377329, PLPP6, CLTA, ERAP1, BCL7C, HACD3, TMEM106B, P3H2, TMEM126A, EMC4, AAAS, KIF3A, RBKS, NCOA5, MME, ARF6, FKBP7, SPCS2, DCP1B, CXXC1, SYTL4,
SMARCD1, ANKMY2, ANO1, RPS6KB1, DNMBP, ABL2, VPS33B, RAB3GAP2, ARPC1A, FKBP11, TGFB1, ZNF148, DPYSL5, PEG10, GLA, FREM3, USF1, TOR2A, SLC25A29, DNAJC19, RAB25, GYS2, GDE1, TRMT61B, RAB4A,
GNG5, MND1, CENPK, ERVK-5, STIM2, LAMTOR2, SENP3, ABHD12, ENDOD1, FOXRED1, DCXR, GCA, AP1G1, YLPM1, ARHGAP36, TEX10, BCL7B, NSF, YWHAZ, PUM3, GFM2, EBAG9, BCAT2, ABAT

Link: https://cellmodelpassports.sanger.ac.uk/passports/SIDM00629
